Organism: Rattus norvegicus
Source: miEAA, GO Annotations indirect mature

microRNAs (11):
- rno-let-7e-5p
- rno-let-7f-5p
- rno-miR-1-3p
- rno-miR-133a-3p
- rno-miR-16-5p
- rno-miR-21-5p
- rno-miR-218a-5p
- rno-miR-292-5p
- rno-miR-342-3p
- rno-miR-92a-3p
- rno-miR-9a-3p

microRNA set: potassium ion import across plasma membrane (GO:1990573)
